Disease: Periodic fever-immunodeficiency-thrombocytopenia syndrome
Species: Homo sapiens
Database: Orphanet rare diseases and associated genes
Identifier: ORPHA:652522
Parent terms: is a Syndromic constitutional thrombocytopenia; is a Syndrome with congenital neutropenia as a major feature; is a Autoinflammatory syndrome with immune deficiency; is a Hereditary periodic fever syndrome

Associated genes (1):
- WDR1 (WD repeat domain 1): disease-causing germline mutation(s), PMID:29751004 PMID:27994071
